Organism: Mus musculus
Source: DIANA-TarBase v9

Targets supported by HITS-CLIP (22):
- Ahcyl2 (S-adenosylhomocysteine hydrolase-like 2)
- Baz1a (bromodomain adjacent to zinc finger domain 1A)
- Cenph (centromere protein H)
- Clta (clathrin light chain A)
- Cmtm3 (CKLF-like MARVEL transmembrane domain containing 3)
- Eif4a3 (eukaryotic translation initiation factor 4A3)
- Endou (endonuclease, polyU-specific)
- Hipk3 (homeodomain interacting protein kinase 3)
- Il2ra (interleukin 2 receptor, alpha chain)
- Josd1 (Josephin domain containing 1)
- Macf1 (microtubule-actin crosslinking factor 1)
- Ncaph2 (non-SMC condensin II complex, subunit H2)
- Rac1 (Rac family small GTPase 1)
- Raf1 (Raf1 proto-oncogene, serine/threonine kinase)
- Rpl32 (ribosomal protein L32)
- Rrp1 (ribosomal RNA processing 1)
- Setd7 (SET domain containing (lysine methyltransferase) 7)
- Stam (signal transducing adaptor molecule (SH3 domain and ITAM motif) 1)
- Tmsb4x (thymosin, beta 4, X chromosome)
- Xylt2 (xylosyltransferase II)
- Zfp292 (zinc finger protein 292)
- Zfp397 (zinc finger protein 397)

microRNA: mmu-miR-6961-5p
